Organism: Rattus norvegicus
Source: Gene Ontology annotations
Aspect: biological process
Evidence codes: IBA biological aspect of ancestor; IEA electronic annotation; IMP mutant phenotype; ISO sequence orthology

Genes annotated directly (6):
- Grin3b (glutamate ionotropic receptor NMDA type subunit 3B): involved in, ISO
- Reep1 (receptor accessory protein 1): involved in, ISO
- Rtp1 (receptor (chemosensory) transporter protein 1): involved in, IBA; IEA; ISO
- Rtp2 (receptor (chemosensory) transporter protein 2): involved in, IBA; IEA; ISO
- Rtp3 (receptor (chemosensory) transporter protein 3): involved in, IBA
- Syt1 (synaptotagmin 1): involved in, IMP PMID:11805296

Further genes annotated to more specific terms (46):
Tmem147, Tomm22, Ubl4a, Tomm40, Oxa1l, Mtx1, Tmco1, Maip1, Ncln, Mtch1, Sec61a2, Bag6, Pick1, Emc1, Tmem126a, Mmgt1, Wdr83os, Get1, Samm50, Emc3, Rab5if, Emc6, Emc10, Sec61a1, Get4,
Mmgt2, Nomo1, Camlg, Sgta, Tram1, Bax, Emc4, Emc7, Cox18, Wnk1, Emc9, Mal, Get3, Tomm70, Ccdc47, Emc2, Mtch2, Bid, Emc8, Moap1, Tram2

GO term: protein insertion into membrane
The process that results in the incorporation of a protein into a biological membrane. Incorporation in this context means having some part or covalently attached group that is inserted into the the hydrophobic region of one or both bilayers.
Identifier: GO:0051205
Synonyms: integral membrane protein localization; integral membrane protein positioning; membrane protein localization; membrane protein positioning; protein-membrane insertion
Parent terms: is a establishment of protein localization to membrane; part of intracellular protein localization; part of membrane organization
Child terms with annotated genes: protein insertion into ER membrane (30); protein insertion into mitochondrial membrane (14); protein insertion into plasma membrane (2)
